Gene set: MP_ABNORMAL_SKELETAL_MUSCLE_REGENERATION
Species: Mus musculus
Database: MSigDB 2026.2.Mm, Mammalian Phenotype Ontology
Description: anomaly in the renewal, repair, and/or regrowth of skeletal muscle tissue following injury or disease
Exact source: MP:0013237

Members (49):
- Fgf6 (fibroblast growth factor 6)
- Pfkm (phosphofructokinase, muscle)
- Prmt7 (protein arginine N-methyltransferase 7)
- Tmem182 (transmembrane protein 182)
- Ptgs2 (prostaglandin-endoperoxide synthase 2)
- Mrln (myoregulin)
- Pax7 (paired box 7)
- Col15a1 (collagen, type XV, alpha 1)
- Dmpk (dystrophia myotonica-protein kinase)
- Kdm6a (lysine (K)-specific demethylase 6A)
- Arhgap26 (Rho GTPase activating protein 26)
- Dmd (dystrophin, muscular dystrophy)
- Plau (plasminogen activator, urokinase)
- Col6a3 (collagen, type VI, alpha 3)
- Foxj3 (forkhead box J3)
- Lemd2 (LEM domain containing 2)
- Gjd4 (gap junction protein, delta 4)
- Ccl2 (C-C motif chemokine ligand 2)
- Dysf (dysferlin)
- Ano5 (anoctamin 5)
- Sox15 (SRY (sex determining region Y)-box 15)
- Stim1 (stromal interaction molecule 1)
- Wfikkn2 (WAP, follistatin/kazal, immunoglobulin, kunitz and netrin domain containing 2)
- Capn6 (calpain 6)
- Dcaf6 (DDB1 and CUL4 associated factor 6)
- Synm (synemin, intermediate filament protein)
- Mamstr (MEF2 activating motif and SAP domain containing transcriptional regulator)
- Ifng (interferon gamma)
- Cox14 (cytochrome c oxidase assembly protein 14)
- Snhg15 (small nucleolar RNA host gene 15)
- Gt(ROSA)26Sor (gene trap ROSA 26, Philippe Soriano)
- Cebpb (CCAAT/enhancer binding protein beta)
- Cd163 (CD163 antigen)
- Bex1 (brain expressed X-linked 1)
- Creb1 (cAMP responsive element binding protein 1)
- Barx2 (BarH-like homeobox 2)
- Mbnl3 (muscleblind like splicing factor 3)
- Lama2 (laminin, alpha 2)
- Naca (nascent polypeptide-associated complex alpha polypeptide)
- R3hdml (R3H domain containing-like)
- Mlx (MAX-like protein X)
- Trim32 (tripartite motif-containing 32)
- Elmo2 (engulfment and cell motility 2)
- Wfikkn1 (WAP, FS, Ig, KU, and NTR-containing protein 1)
- Popdc1 (popeye domain cAMP effector 1)
- Myod1 (myogenic differentiation 1)
- Myoz1 (myozenin 1)
- Foxk1 (forkhead box K1)
- Asnsd1 (asparagine synthetase domain containing 1)
